Organism: Caenorhabditis elegans
Source: WormEnrichr library GO Molecular Function 2018
Set type: genes annotated to a Gene Ontology molecular function

Genes (95):
- ugt-8 (glucuronosyltransferase)
- ugt-12 (glucuronosyltransferase)
- ugt-35 (glucuronosyltransferase)
- ugt-36 (glucuronosyltransferase)
- ugt-57 (glucuronosyltransferase)
- B0024.15 (Hexosyltransferase)
- ugt-16 (UDP-glucuronosyltransferase)
- ugt-60 (Putative UDP-glucuronosyltransferase ugt-60)
- gly-13 (Putative alpha-1,3-mannosyl-glycoprotein 2-beta-N-acetylglucosaminyltransferase)
- T09E11.10 (Hexosyltransferase)
- ugt-22 (UDP-glucuronosyltransferase)
- ugt-64 (glucuronosyltransferase)
- ugt-1 (glucuronosyltransferase)
- ugt-62 (UDP-glucuronosyltransferase)
- ugt-17 (glucuronosyltransferase)
- ugt-40 (glucuronosyltransferase)
- ugt-25 (UDP-glucuronosyltransferase)
- ugt-14 (glucuronosyltransferase)
- ugt-7 (glucuronosyltransferase)
- C47F8.5 (Hexosyltransferase)
- T09F5.1 (Hexosyltransferase)
- ugt-43 (glucuronosyltransferase)
- ugt-54 (glucuronosyltransferase)
- C47F8.3 (Hexosyltransferase)
- ugt-26 (UDP-glucuronosyltransferase)
- ugt-11 (glucuronosyltransferase)
- ugt-47 (Putative UDP-glucuronosyltransferase ugt-47)
- galt-1 (Beta-1,4-galactosyltransferase galt-1)
- ugt-15 (UDP-glucuronosyltransferase)
- ugt-46 (Putative UDP-glucuronosyltransferase ugt-46;glucuronosyltransferase)
- bus-17 (Hexosyltransferase)
- rib-2 (Exostosin-like-3 homolog)
- sqv-2 (Beta-1,3-galactosyltransferase sqv-2)
- ugt-44 (glucuronosyltransferase)
- F14B6.6 (Hexosyltransferase)
- ugt-23 (UDP-glucuronosyltransferase)
- B0024.3 (CX domain-containing protein)
- gly-12 (Alpha-1,3-mannosyl-glycoprotein 2-beta-N-acetylglucosaminyltransferase)
- ugt-50 (Putative UDP-glucuronosyltransferase ugt-50;UDP-glucuronosyltransferase;glucuronosyltransferase)
- ugt-52 (glucuronosyltransferase)
- ugt-56 (Putative UDP-glucuronosyltransferase ugt-56)
- bre-4 (Beta-1,4-N-acetylgalactosaminyltransferase bre-4)
- ugt-48 (Putative UDP-glucuronosyltransferase ugt-48)
- ugt-67 (glucuronosyltransferase)
- ugt-24 (UDP-glucuronosyltransferase)
- ugt-53 (glucuronosyltransferase)
- F54C1.1 (glucuronosyltransferase)
- bus-2 (Hexosyltransferase)
- ZC250.2 (N-acetylgalactosaminide beta-1,3-galactosyltransferase)
- C54C8.3 (Hexosyltransferase)
- ugt-5 (Glucuronosyltransferase;UDP-glucuronosyltransferase)
- bre-5 (Beta-1,3-galactosyltransferase bre-5;Hexosyltransferase)
- ugt-30 (UDP-glucuronosyltransferase)
- ugt-66 (UDP-glucuronosyltransferase)
- ugt-19 (glucuronosyltransferase)
- rib-1 (Exostosin-1 homolog)
- E03H4.11 (Hexosyltransferase)
- ugt-18 (UDP-glucuronosyltransferase)
- ugt-3 (glucuronosyltransferase)
- F48F7.3 (Hexosyltransferase)
- ugt-59 (glucuronosyltransferase)
- ugt-61 (UDP-glucuronosyltransferase)
- ugt-49 (UDP-glucuronosyltransferase)
- ugt-31 (glucuronosyltransferase)
- ugt-28 (glucuronosyltransferase)
- ugt-27 (UDP-glucuronosyltransferase)
- ugt-51 (glucuronosyltransferase)
- ugt-38 (glucuronosyltransferase)
- bre-2 (Beta-1,3-galactosyltransferase bre-2;Hexosyltransferase)
- ugt-41 (glucuronosyltransferase)
- C47F8.6 (Hexosyltransferase)
- ugt-65 (NADH dehydrogenase subunit 1;UDP-glucuronosyltransferase)
- ugt-20 (glucuronosyltransferase)
- ugt-34 (glucuronosyltransferase)
- ugt-37 (glucuronosyltransferase)
- ugt-29 (glucuronosyltransferase)
- ugt-32 (glucuronosyltransferase)
- ugt-21 (UDP-glucuronosyltransferase)
- T15D6.5 (Hexosyltransferase)
- ugt-63 (glucuronosyltransferase)
- ugt-45 (glucuronosyltransferase)
- ugt-2 (glucuronosyltransferase)
- ugt-42 (glucuronosyltransferase)
- ugt-10 (glucuronosyltransferase)
- ugt-55 (Putative UDP-glucuronosyltransferase ugt-55)
- ugt-39 (glucuronosyltransferase)
- ugt-58 (Putative UDP-glucuronosyltransferase ugt-58)
- sqv-8 (Galactosylgalactosylxylosylprotein 3-beta-glucuronosyltransferase sqv-8)
- ugt-4 (UDP-glucuronosyltransferase)
- ugt-6 (UDP-glucuronosyltransferase)
- ugt-9 (glucuronosyltransferase)
- ugt-13 (glucuronosyltransferase)
- F14B6.4 (Hexosyltransferase)
- ugt-33 (glucuronosyltransferase)
- gly-14 (Alpha-1,3-mannosyl-glycoprotein 2-beta-N-acetylglucosaminyltransferase)

Gene set: UDP-glycosyltransferase activity (GO:0008194)
